Organism: Homo sapiens
Source: ChEA3 tissue library, endocrine glands
Content: genes co-expressed with the factor in samples of this tissue

Co-expressed genes (300):
COQ8A, NID1, EMILIN1, FOSL2, CAMK1, C1R, ABCA8, HTR2B, FBLN5, PDZRN3, ADAMTSL2, PDGFRA, DDR2, NXPH1, C3, AOX1, HGF, DPYSL2, CYB561A3, IGSF10, NFASC, FHL5, CD14, LY6D, NGFR,
ATP2B3, MYO7A, RHOB, LINGO3, HS6ST1, C7, EDNRB, AVPR1A, CELA1, SLC2A8, SLIT2, PDGFD, SELENOP, PDGFRB, MINAR1, APOE, SLC9A3P3, CLDN19, CH25H, FAM43B, PSAP, LRP1, SVEP1, KCNK2, STAB1,
CSF1R, TGFB3, NEK7, GAS1, SLC43A1, RUNDC3B, RNF150, ADAMTS2, SHISA8, LAMC3, MAN1A1, QKI, GASK1B, C11orf96, RP11-468O2.1, PHLPP1, TBC1D4, SREBF1, ZBTB40, TIMP4, C1S, CTSD, STAT5A, ABCA1, KLF14,
SPON1, GS1-115G20.2, CEACAM16, PDE2A, TLR4, EPHX1, ADH1B, PTGER3, SLC40A1, RAPGEF4, NEURL1B, PGM5, RASSF2, KIF26A, GATA6, MRC1, CSF1, ANKS1A, CDCA4P4, PID1, KCNG3, PTGER4, MYO9B, PALM2AKAP2, SRPX,
RP11-14I17.1, MEF2A, SLCO2B1, HECA, ATP6V0D1, PRKCA, PCNX1, DIP2B, HS3ST2, SCD5, TCAF1P1, MEP1B, CACYBPP3, TNXB, CSDC2, MERTK, KCNQ1, PKD1, BRD1, SSTR5, MRPS15P1, MAP3K5, NUDT4, HSPG2, PIK3R5,
SAMHD1, TPD52L1, DUSP26, CTSF, PNRC1, MXD1, ACVR1C, KCNA4, CLUH, DCN, ARHGAP21, ZFYVE1, F8, ZNF444P1, CD300LB, TMEM150C, ALDH1L1, EEF2, COBLL1, STEAP4, ATP8B4, LUM, ST6GALNAC5, AKAP17BP, MAP3K3,
AEBP1, WDR49, GHC-602D8.2, CBLN4, TLR1, RP3-354N19.3, RP11-382M14.1, TBX2, SPATA31F1, STARD8, REC114, RHBDL1, CRISPLD2, C6orf120, PCDH10, ATP10A, PHACTR2, PPP6R2, CFP, DPPA2P2, KCNJ8, GPAM, MARK2P17, LPAR1, MOXD1,
BABAM2, AMDHD2, GRID2, RAB31, REPIN1, CPED1, OR5AU1, CTNS, NEU3, F13A1, RAPGEF6, ABCD2, MIA, ZNF654, KCNJ5, PLIN1, TTC7A, GTF3AP2, PAMR1, SUGCT, HSPA6, PREX1, PPP1R15A, HDAC5, OVGP1,
BTLA, SH3RF3, PIK3AP1, VTN, FUT5, MARK2P6, TMEM165, ZBTB17, DLG5, NDRG4, ECM2, AP5Z1, PLSCR4, CTD-2207O23.3, PTH1R, CCDC17, POU4F3, TSC1, MTRNR2L12, ZNF592, ELL, TRIM64EP, OSTM1, MARK3P3, AP2A1,
ADGRV1, HSPA8P14, CD163, SLC16A9, SIPA1, THOC6, IL10RA, PUM1, GNA13, RPS6KC1, CDCP2, RGS7BP, SHC3, LPP, CEBPD, H6PD, LAMA2, CTU1, ARHGEF40, ITGAM, APCDD1, RPE65, ASH1L, RP11-231C14.6, NTSR2,
TEK, ITGB2, SIRT1, SNX8, NOTCH1, DHRS11, MMP23B, CTD-2619J13.1, KLHL11, HCFC1, KLHL29, HEYL, CIPC, C14orf132, FERMT1, DIP2C, GPC1, RSPH4A, SLC16A10, RPL12P24, PTPRS, AC013286.1, INTS2, KCNS1, KDM5C,
TBC1D22B, TOP3A, RP4-764D2.1, SERINC5, CKAP2P1, AHR, ALDH7A1P2, CHIC1, PHYHIP, MARCO, BBLN, PEG10, RP11-46A10.8, TRIM24, SLC22A3, GALR2, CHRD, RRAGD, CILP2, IP6K1, TRPM5, STAT5B, SLC10A5P1, RTN4RL1, APBB1

Transcription factor: HIC1 (HIC ZBTB transcriptional repressor 1)
